Relations of Homo sapiens MIR199A1 in curated interaction databases, through Pathway Commons

MIR199A1 interacts with AIMP1 (BioGRID) [PMID 28431233]; AIMP2 (BioGRID) [PMID 28431233]; ATF1 (BioGRID) [PMID 28431233]; C1QBP (BioGRID) [PMID 28431233]; CELF1 (BioGRID) [PMID 28431233]; CELF2 (BioGRID) [PMID 28431233]; CPSF1 (BioGRID) [PMID 28431233]; CPSF6 (BioGRID) [PMID 28431233]; CPSF7 (BioGRID) [PMID 28431233]; DARS1 (BioGRID) [PMID 28431233]; DDX1 (BioGRID) [PMID 28431233]; DDX21 (BioGRID) [PMID 28431233]; DDX3X (BioGRID) [PMID 28431233]; DDX49 (BioGRID) [PMID 28431233]; DHX36 (BioGRID) [PMID 28431233]; DHX37 (BioGRID) [PMID 28431233]; EDC4 (BioGRID) [PMID 28431233]; EIF2AK2 (BioGRID) [PMID 28431233]; EPRS1 (BioGRID) [PMID 28431233]; ERAL1 (BioGRID) [PMID 28431233]; FAM98A (BioGRID) [PMID 28431233]; FUS (BioGRID) [PMID 28431233]; HARS2 (BioGRID) [PMID 28431233]; HNRNPA0 (BioGRID) [PMID 28431233]; HNRNPA1 (BioGRID) [PMID 28431233].
MIR199A1 interacts with HNRNPA2B1 (BioGRID) [PMID 28431233]; HNRNPA3 (BioGRID) [PMID 28431233]; HNRNPF (BioGRID) [PMID 28431233]; HNRNPH1 (BioGRID) [PMID 28431233]; HNRNPH2 (BioGRID) [PMID 28431233]; HNRNPH3 (BioGRID) [PMID 28431233]; HNRNPK (BioGRID) [PMID 28431233]; HNRNPL (BioGRID) [PMID 28431233]; HNRNPM (BioGRID) [PMID 28431233]; HNRNPR (BioGRID) [PMID 28431233]; IARS1 (BioGRID) [PMID 28431233]; IGF2BP1 (BioGRID) [PMID 28431233]; IGF2BP2 (BioGRID) [PMID 28431233]; IGF2BP3 (BioGRID) [PMID 28431233]; KARS1 (BioGRID) [PMID 28431233]; LARP7 (BioGRID) [PMID 28431233]; LARS1 (BioGRID) [PMID 28431233]; LIN28A (BioGRID) [PMID 28431233]; LRPPRC (BioGRID) [PMID 28431233]; MARS1 (BioGRID) [PMID 28431233]; MATR3 (BioGRID) [PMID 28431233]; MSI2 (BioGRID) [PMID 28431233]; NOL6 (BioGRID) [PMID 28431233]; NONO (BioGRID) [PMID 28431233]; NUDT21 (BioGRID) [PMID 28431233].
MIR199A1 interacts with PDCD11 (BioGRID) [PMID 28431233]; PRMT1 (BioGRID) [PMID 28431233]; PTBP1 (BioGRID) [PMID 28431233]; PTBP3 (BioGRID) [PMID 28431233]; PUF60 (BioGRID) [PMID 28431233]; PUM1 (BioGRID) [PMID 28431233]; PUM2 (BioGRID) [PMID 28431233]; PURA (BioGRID) [PMID 28431233]; QARS1 (BioGRID) [PMID 28431233]; RARS1 (BioGRID) [PMID 28431233]; RBFOX2 (BioGRID) [PMID 28431233]; RBM14 (BioGRID) [PMID 28431233]; RBM14-RBM4 (BioGRID) [PMID 28431233]; RBM4 (BioGRID) [PMID 28431233]; RTCA (BioGRID) [PMID 28431233]; RTCB (BioGRID) [PMID 28431233]; SAFB (BioGRID) [PMID 28431233]; SF3A3 (BioGRID) [PMID 28431233]; SF3B1 (BioGRID) [PMID 28431233]; SF3B2 (BioGRID) [PMID 28431233]; SF3B3 (BioGRID) [PMID 28431233]; SFPQ (BioGRID) [PMID 28431233]; SPOUT1 (BioGRID) [PMID 28431233]; STRBP (BioGRID) [PMID 28431233]; SYMPK (BioGRID) [PMID 28431233].
MIR199A1 interacts with SYNCRIP (BioGRID) [PMID 28431233]; TAF15 (BioGRID) [PMID 28431233]; TIAL1 (BioGRID) [PMID 28431233]; TRA2A (BioGRID) [PMID 28431233]; TRA2B (BioGRID) [PMID 28431233]; UPF1 (BioGRID) [PMID 28431233]; UTP20 (BioGRID) [PMID 28431233]; YBX1 (BioGRID) [PMID 28431233]; YBX2 (BioGRID) [PMID 28431233]; YBX3 (BioGRID) [PMID 28431233].